# regulation of postsynapse assembly

Organism: Gallus gallus
Source: Gene Ontology annotations
Aspect: biological process
Evidence codes: IBA biological aspect of ancestor; IEA electronic annotation

Any process that modulates the frequency, rate or extent of postsynapse assembly, the aggregation, arrangement and bonding together of a set of components to form a postsynapse.

Genes annotated directly (2):
- CPEB3 (cytoplasmic polyadenylation element binding protein 3): involved in, IBA
- ARHGAP33 (Rho GTPase activating protein 33): involved in, IBA

Genes annotated directly: involved in, IEA (15):
- CYFIP2 (cytoplasmic FMR1 interacting protein 2)
- LRP4 (LDL receptor related protein 4)
- LZTS1 (leucine zipper tumor suppressor 1)
- MAP1B (microtubule associated protein 1B)
- DCX (doublecortin)
- RAC1 (ras-related C3 botulinum toxin substrate 1 (rho family, small GTP binding protein Rac1))
- VPS35 (VPS35 retromer complex component)
- S1PR2 (sphingosine-1-phosphate receptor 2)
- LOC107049953 (semaphorin-4C-like)
- NECTIN3 (nectin cell adhesion molecule 3)
- PPP1R19B (protein phosphatase 1 regulatory subunit 19B)
- UBE3B (ubiquitin protein ligase E3B)
- FAM107A (family with sequence similarity 107 member A)
- GNA13 (G protein subunit alpha 13)
- NEURL1 (neuralized E3 ubiquitin protein ligase 1)

Identifier: GO:0150052
Parent terms: is a regulation of synapse assembly; is a regulation of postsynapse organization
Regulates: regulates postsynapse assembly
